Organism: Homo sapiens
Source: Harmonizome dataset GO Biological Process Annotations 2025
Set type: biological process
Association: gene-biological process associations from curated gene annotations
Measurement: association by literature curation

Genes (9):
- BOK (BCL2 family apoptosis regulator BOK)
- CARM1 (coactivator associated arginine methyltransferase 1)
- MDK (midkine)
- NUPR1 (nuclear protein 1, transcriptional regulator)
- PKHD1 (PKHD1 ciliary IPT domain containing fibrocystin/polyductin)
- USP17L24 (ubiquitin specific peptidase 17 like family member 24)
- YAP1 (Yes1 associated transcriptional regulator)
- ZFP36 (ZFP36 zinc finger CCCH-type)
- ZFP36L1 (ZFP36 like 1 zinc finger CCCH-type)

Gene set: regulation of epithelial cell apoptotic process
Link: http://amigo.geneontology.org/amigo/term/GO:1904035
